Transcription factor: MLLT1 (MLLT1 super elongation complex subunit) (part 2 of 3)
Species: Homo sapiens
Database: TFLink, small- and large-scale evidence

Targets, continued:
DNAJB6, USP53, CCNI, TRAM1L1, LRRC36, SEC61B, ASIC4, NIPBL, REX1BD, VARS2, CHUK, FEZ1, DCAF12, MLF2, NDEL1, TRA2B, SH3GLB1, ZCCHC17, DUSP16, TLK1, MYCBP2, PTPN7, CPEB2, IMMP2L, KLHL5,
MSH5, NELFA, SSBP3, DMPK, POLR1A, PYGL, PRR12, MIS12, NIPAL1, ABT1, SLC35F5, GNB2, NTN4, MAPK1, NCAPD2, SMARCD2, CCNT2, SFSWAP, BCL2L2, PDCD5, DYRK1B, ZC3H11A, CCDC117, ZNF875, PNKD,
PALM3, IL36RN, EEF1D, PDGFA, CPTP, C2orf81, RNF151, ATG4D, CSNK1G3, EPRS1, ZCCHC2, TRABD, LRRC73, IGBP1, RNF225, LCMT1, C1orf216, MED20, TCF19, ZXDC, VWA5A, METTL16, FOXJ2, LOC440313, LSM8,
SIK3, DTNBP1, CROCC, CPNE7, SENP6, PLA2G6, VEGFB, TXNIP, BID, CENPO, CHD2, DBN1, LTN1, CD82, KLF9, MTRF1L, PEAK3, RNF14, ZCWPW1, AKAP3, MMP15, HAUS1, SSR4, DSN1, H2BC15,
NRAS, TKT, ERLIN2, TMEM35B, DBI, TATDN1, BCOR, MARK4, MRPL18, ZNF398, GADD45GIP1, NDUFAF6, SLC60A2, PIP4K2A, UBR4, SPRY3, PRCC, KLK2, DUSP2, EML2, SH2D5, DIAPH1, TAF5L, DROSHA, PDK1,
HSPA12A, DNAJC19, EGR3, RPS17, TGOLN2, STK16, IRF5, CCN3, RNF149, PUM1, OSM, SORCS2, TMEM74B, SLAIN1, CHD8, MPST, CXCL3, PLAUR, ERRFI1, SYNE4, TIMMDC1, C11orf21, GCFC2, DCTN1, TNFRSF4,
SMIM12, ACYP2, DYNLT3, TSHZ3, USP42, POLR2H, RIN1, ANXA2R, CTH, RAB1B, MRI1, CLBA1, HERC5, SLC12A9, SRSF4, TNFRSF10A, HYAL2, MSI2, MYL12A, PLXNB1, LACTB2, FBXO22, TMEM182, KCTD1, RNF181,
UBA5, NCAPD3, ZNF689, GTF2A1, DNAAF11, GUCY1B1, TAF5, COMMD6, COX7C, GMPPB, C3orf18, FOXD1, CD151, EGLN2, DNAJC3, CCT6A, SPCS2, TXNL4A, ZNF561, ITGA6, RPL29, HSBP1, ITPRIP, RNH1, USP37,
MAEA, ZNHIT6, MRPS18B, RNF123, FAM161A, NPM2, GATAD2A, FBXO44, LNX2, ZBED10P, CASS4, XYLT2, SEPTIN8, COQ4, SDR39U1, SIRT1, AP2A1, BMAL1, PIGM, GLOD4, NR6A1, SPACA6, NUBP2, YWHAB, WWC2,
SLK, PHF11, STT3B, MISO1, CAD, ALDH5A1, ARHGAP21, HACL1, AGK, CCNL1, WDFY2, CLPB, MARS2, ASL, SOST, ABHD10, GDPGP1, FAM78A, AGRN, CHCHD10, IL17RA, FAM193A, HIPK1, DMRT2, WDR5B,
PLEKHA5, MRPL20, SPCS3, TYRO3, METTL18, PTPN22, RGS2, DECR2, PET100, SMOC1, COLQ, RHBDD1, XPO5, CDC42SE2, VPS28, BBS4, PDE4DIP, UBTD1, SLC7A4, RAB11FIP5, ACSS2, ZNF516, LRP8, PPP1R3E, DZANK1,
CSTF1, VSIG10, UXT, AKNA, FAAP100, CCDC163, CYB5D2, CWC25, CILK1, CALM2, HOXB3, NELFB, SHOC2, GGA1, CLEC16A, MAP4K3, PAGE5, APOBEC3G, ZNF311, ACLY, EFHC2, NPR2, DYNC2I1, DPH7, PTBP1,
GYG2, NAXE, ZNF594, RNF4, ISOC2, TAF12, ITGA4, TIGD3, PHF7, POLR1B, ZBTB37, COX5B, MSRB2, PCED1A, URM1, MATK, PES1, BBX, ZC3H15, SDHAF4, SIRT2, AFF4, CCDC127, RILP, EIF2D,
ALKBH6, LGALS1, MTRES1, CAPS2, DTX4, GSK3A, PPP3R1, CLUH, LIN52, LRCH4, UQCRC2, CELF6, ZNF287, DCTPP1, SCN4B, PLA2G4C, CCDC82, MACIR, HS2ST1, ZNF674, ATXN7, BRIP1, EIF4H, CDR2L, SLC26A6,
PPM1L, CIC, SLC61A1, PARP14, SACK1A, NDUFB2, ATG12, PPIB, TM2D2, LNPEP, PRKCA, PDE6G, INIP, CARNMT1, ENTPD6, LRRCC1, AKR7A2, RC3H2, NPIPB2, ZNF710, NSA2, SF3B4, RABGGTA, NMT1, NKAIN1,
USPL1, SMG7, ZFAND5, TBX6, CEP78, RNF138, KLF6, ARRDC2, CCDC106, TRGJP2, BIRC6, ZSCAN25, SLC27A5, ZNF302, VAV1, NIPAL3, MARCHF6, PCYT1A, ABCA5, THOC7, SIRAL2, ZNFX1, SYF2, SRSF1, PFKM,
CTDSPL, DCAF15, BIN2, EIF1, NUCB1, NDUFS1, CHPF, FCGR2A, CRLF3, PYGO2, RC3H1, TIMM29, TPM2, TAF4, NYAP1, MMP14, KLF14, UBE2N, LIN28B, MCUR1, PRKCI, PKP4, ACTR5, ATP6AP2, CCDC50,
CORO1A, PITHD1, AKAP11, C12orf76, STK24, ARIH2, GRB10, MDH1, LGALS12, C5orf63, GNA14, TXNDC16, H2BC3, KIF6, NPM1, ATAD5, ARPC4, SESN1, CPSF7, VIPAS39, CXCL2, RPL13, UBE2F-SCLY, PEMT, VPS39,
ARHGAP32, MDH2, LARP1B, H2AC14, ADAMTS6, YARS1, OR2AT4, USP47, COA8, BBOF1, ZNHIT3, COX17, LRRC49, STEAP1, STRA6, MIS18BP1, OTUD4, LBHD1, ZFHX4, DCXR, TMEM168, RAD9A, KLHL18, SPIDR, C1orf50,
TSNARE1, LASP1, TUBD1, PMP22, HNF4G, SEZ6L, HLA-F, EPB41L3, TMEM176A, VOPP1, TEKTIP1, PDE4C, LAMP3, KANSL3, FN1, RRBP1, FNDC8, NDRG2, ABHD11, POGLUT1, UBR2, ZNF761, CHD9, SIPA1L3, PCP2,
GAB1, RFWD3, WBP2, PPM1F, METTL8, ZNF558, SGPL1, PLEKHG2, SLC25A10, COMMD1, COPE, RGS6, UBAP2L, PRKCG, NRDC, ARMH3, PGF, TMEM217, C14orf93, ST3GAL2, COXFA4, ZNF107, VPS9D1, BMP8B, AMMECR1L,
FDFT1, SMCO1, ISCA1, PCGF3, MAMDC4, TTC23L, RBBP4, BMPR1A, TRMT5, ZNF16, SECISBP2, MYPOP, SNAPC2, SGSM2, GGPS1, DMBX1, RPL10, SLC14A1, ATOX1, HECTD1, TMT1B, RPUSD3, GLS, TBC1D31, ZNF358,
RPA3, NICN1, BTN2A2, CCDC174, DENND4B, GAK, GDI2, NUP153, CHST11, GARRE1, FAM131C, FRAT2, ALDOC, PIERCE2, OXTR, SDHC, ALG5, WNT5B, ASXL1, RHOBTB3, EDRF1, PSMD6, NPLOC4, TMEM209, DDX60,
B4GALT2, ZNF493, PRR5L, RNF44, CBLL1, CAB39L, GRAMD1A, HOOK1, TECR, MZT2A, COMMD3-BMI1, TRIM66, NUP88, PAPSS2, CHIC2, ZC3H18, ACP1, ANG, FH, PURB, CD53, CPSF2, SIAH1, ZNF521, MOSPD2,
H1-3, ZC4H2, SLC25A20, ADAM9, ZNF609, SLC25A12, HIPK3, CDK12, CUL9, SEMA3F, SIGIRR, ILK, FUT2, IGF2BP2, POM121C, ZNF541, MAP3K20, NDUFA6, SLC18B1, CEBPE, FSAF1, GGCT, ZC3H11D, PDE1B, MIB1,
PPP2R3B, AMZ2, IL27RA, CDK5RAP3, NFKB2, ATP6V0C, TRGJ1, STEAP1B, HNMT, U2AF1L4, GMEB1, VEZF1, CCDC77, TROAP, REPIN1, CEACAM5, ADH5, CCDC157, FUCA1, RPL18, ATAD3C, EHD2, SCRT2, SULT6B1, KIAA0319L,
RNF126, SUCLA2, R3HDM1, NDUFS3, TIMCC, CEP152, MPZL3, DDX50, TYMP, FAAP20, DNAJC4, PUM2, ANGPTL6, ABHD17B, GNG8, GORASP1, PEAK1, UBTF, GGA3, TRAPPC4, RBM18, RNPEP, BARHL2, LRWD1, ZFAND1,
TAF6, RBM17, SELENOP, ATP5MK, SFMBT2, FGFRL1, OGT, RAC3, TMEM254, CHCT1, CD274, IMMT, POLR3B, TTC3, MOGAT3, HLCS, BCAR1, SRD5A3, CDH24, ZNF784, LETM2, OSTC, RAB3IL1, UQCC2, MRPS12,
ELP1, SPTY2D1, UCP2, TRAF3, ABHD5, ADAMTS13, GUSB, ANO6, IFRD1, DYNLT2B, MAP2K3, RBM38, ADO, APH1B, HAVCR2, AKAP1, UBXN2B, CHST15, ZNF565, QTGAL, DLGAP5, PSMD13, DAB2, CD63, HMGB1,
ZNF250, ZNF45, C14orf119, KCTD10, POLR3GL, DPP3, PFKFB4, RND2, RAB20, MDC1, TTL, DUSP13B, SH3GL1, FMO5, PRKCE, CA11, ELOVL6, MED29, APH1A, TRA2A, RCBTB2, C3orf80, ANKRA2, SPAG5, MORN4,
TPMT, CSTF3, ZNF605, TMEM230, CCDC85B, COLGALT1, ARMC3, RRP1B, STIM1, ANXA6, CWC22, AMD1, IRGQ, SH3BP1, KRCC1, TMEM101, MTRFR, TTC7A, MRPL16, HM13, C12orf42, SLC25A37, CLDN7, FGF11, THBD,
CIITA, ITPRIPL2, ZNF334, ECHDC3, TRIM39, CLTC, TCIRG1, ST6GALNAC6, RPS8, LDLRAD3, GTF2H3, BET1L, C9orf40, KLK10, CEP295, HEXIM2, MYL6B, DNAJA2, TRIM27, SDE2, NHLRC4, GMPS, HOXA9, RGS9, ZBTB39,
DLX4, NSRP1, CBR4, ZDHHC14, POP5, ZNF280A, SNX7, PLEKHF2, MRM2, RTP4, TANC1, MYNN, CXCL16, TNIP2, PDCD6IP, IMPACT, SEZ6, TMEM223, TRIM7, GTSF1, NCAPG2, PPP1R12C, CHMP7, RAD51B, CDCA7L,
PSME4, HCFC2, WDR26, TGFB2, CSTF2, HSD17B10, MTA2, NFIX, SNX10, MED17, MRPL21, CDADC1, CDK18, RXFP3, CES3, BLNK, ANKRD7, EXOSC6, ZNF234, SMOX, ILF2, EHMT1, ARHGEF2, NUP54, P2RY2,
DDX20, CHRM3, TMEM258, TXNDC9, HSPB2-C11orf52, PCTP, PNPLA6, NSMAF, IRX2, TMEM100, ANKRD54, AIFM1, TCEA2, CHST13, BTN3A2, TAOK1, MAP3K1, SLC35A3, ACSF2, TNNC1, TCTN1, TRIM13, GAREM1, GRSF1, TTC31,
NMD3, CCDC122, AMIGO2, ZNF582, CCNDBP1, ZNF490, EIF5, ZSCAN21, ZNF599, LRG1, TDP2, SKIDA1, ACHE, EIF4EBP2, TMIE, BRME1, CKAP2, SLC7A10, BMF, DLL1, RGS20, SH2D7, SAMSN1, FLT3LG, THRB,
ZNF718, CEMP1, EHHADH, TLR6, WDR1, LANCL1, METTL3, BANP, C19orf12, TNFAIP1, CFAP96, C16orf95, LY6K, TGS1, OSBPL6, HELZ, TTI2, KIAA0319, POFUT4, TFB2M, TRMT10B, INTS15, ABCA8, BAHCC1, RGS16,
PTGER1, RSRC1, OSBPL5, GKAP1, ARHGAP10, CLN5, SH2B1, DGUOK, QSOX1, WDR91, PAK1, CLINT1, ARL4C, MRRF, CCDC69, HTATIP2, KRT8, IL2RB, ITCH, PDXK, TUBA8, WDR55, ZNF688, DNTTIP2, ZSCAN22,
IFNAR1, POP4, PSMC4, TMOD3, UGCG, MED24, SRSF6, SYAP1, SKAP2, ENOSF1, TBXAS1, DAP, CLEC2B, TMED1, PPP6R2, FRY, SNX5, LRFN4, CHTF18, CD200, STAM2, THAP7, MICOS13, PFN2, ATP11B,
VRK3, FAM216A, SEL1L3, EIF2B4, NRBP1, HOXB6, TULP3, CCDC170, RAB40C, PCBP2, MYOZ1, AMACR, UTP18, CLDN4, RETREG1, RECQL, EMC4, ZDHHC21, ARHGAP19, PAAF1, SENP5, MICOS10-NBL1, MRPS23, ADGRV1, C1orf56,
PLPPR2, PKN1, TTLL4, DHRS12, CHAF1A, SPATS2, SPMIP3, YJU2, PRR11, TTLL3, PHF20L1, DNAAF6, IL1B, C8orf58, NRBP2, CAPRIN2, LRRC40, CHAC1, EXOC5, KRT18, GTPBP1, ZSCAN2, GET3, CHCHD6, DECR1,
DLX6, PRKAG1, H2BC21, REPS2, PAFAH1B2, WDR37, MBLAC2, PLEKHM3, NFIC, SENP8, CREB3L3, EXOC3L2, AP3B1, UBR5, CCDC159, TRIM23, PPP2R2A, MON1A, PITX1, PRPSAP2, WDR4, PARP4, VIRMA, FBXO10, ARID4A,
EIF4G3, PLAC8, IQCB1, HEATR4, CDC16, PBK, SLC10A3, CEBPG, GCHFR, EFCAB14, YIPF7, SUMO1, TYMS, HNRNPA1, NECTIN2, LONRF1, PTPDC1, CARMIL3, RIMS2, CPEB3, RRAS2, C6orf120, TMEM177, TRIB1, SLC35D2,
RIPOR3, CTNND1, FRS2, SMYD5, PRSS22, RPS27, DSCR4, ZNF267, GORASP2, NKIRAS1, LYAR, VDAC3, TBL3, UBXN10, RAB29, LACTB, MED26, DLG2, CLCF1, MRPL10, CNOT12, ABHD14A, ANKRD34A, WDR25, COPB1,
BTG2, DPY19L4, PIK3R5, CHPF2, TMEM128, SRD5A1, PHKA1, NDUFAF7, MTSS1, WBP1L, IMPDH1, SLX4, ZACN, HADHB, RCN1, SLC35G6, PSD4, PBX2, STYX, RRM2B, UAP1, RPS26, CCNT1, E4F1, DPEP2NB,
ST3GAL5, ENO2, IL2RG, NGDN, KBTBD6, MIX23, DUSP1, CHST12, ANLN, LMNB2, PGGHG, PIGQ, HERPUD2, FAM50B, STX1B, TUBGCP3, ASAP1, ATP2B4, FBXO28, KCNC3, TENT4A, RBAK-RBAKDN, MKRN1, DVL2, KASH5,
KDM3A, PRKCQ, TAF3, SASS6, MRPL17, BCL2L12, TRAJ33, BICD1, IKBKE, TMEM184B, RAD17, E2F3, RTN3, CD55, RIPK2, LIMD2, FZD9, CENPM, NLN, RALA, GPN2, CHRAC1, SBF2, ARL3, PSMC1,
B3GALT6, PUS7L, LYN, CUEDC1, FGR, TFRC, F8, MED23, PPP1R18, PLGRKT, MAPDA, MED19, TRIP10, BIRC2, PLD1, NCSTN, CIRBP, ZNF496, FKBP3, FAM13A, NUP205, PTCH2, PEDS1-UBE2V1, DNAJB4, ADAT2,
CDC26, ZNF66, PAPLN, BORCS5, B4GAT1, RRAGC, LRIF1, TAF8, AMN, ZMYM3, TBC1D7, KNSTRN, MPLKIP, PPP1R16A, KIFBP, GAPVD1, NRN1L, KLHDC2, MS4A18, CFAP119, BORCS8, GMFB, GTPBP6, PHKB, UBALD1,
TGIF2-RAB5IF, MT1E, PHAX, PDE4A, CAMTA2, EFNB2, SPATA33, CDAN1, CNOT9, OSTF1, ARL10, KDM3B, SYBU, CD247, RNF103, H1-5, PAAT, HOXB9, ZNF575, TM6SF1, P2RX4, FLT3, PLOD3, AURKA, HNRNPL,
CIB1, EPAS1, PLEKHA7, VPS8, DAAM1, MAP3K4, RPL39, LDLRAP1, ZNF564, CD164, AKR1B15, DDX25, BICD2, CCT3, ARPC4-TTLL3, LIPE, ADAMTS3, MAGOHB, BTLA, TLE6, PGM1, LIN7C, SAXO6, ZNF48, ZNF195,
PHLDA1, EIF2S1, CXXC4, PPFIA4, DUSP7, ITM2B, CDK17, ASB7, PLSCR2, RTF1, GANC, CFAP161, ATPSCKMT, TSC22D3, CCDC27, PCGF6, BTRC, ZNF670, IPO5, CAB39, XKR6, GPKOW, RBM3, FHL3, SEC16A,
KRT86, KRAS, UBE2D2, RHNO1, HCST, NRM, PPP1CA, INPPL1, P3H3, NPC1, SOCS3, RAB42, GLCE, FZD8, UBA2, ITPR2, CCDC71, BLVRA, G3BP2, CHERP, EPCAM, NAGPA, EFCAB6, FAM177A1, ASPHD1,
TAP1, RUBCNL, CREBZF, RFK, GLI1, SLC25A43, ZC3HAV1L, NAXD, SUPT16H, TOM1L2, RIOX2, SLC35E4, RPL22L1, ZMIZ1, USP4, ARHGAP18, NOTCH2NLA, ZNF527, PRKAG2, SLC19A2, YOD1, TMEM234, H3-3A, RPP25L, TSC22D4,
TRIM63, PRPS1, MTCL2, COCH, SYP, JUNB, DDHD1, DDA1, PGAP1, CDKAL1, ARIH2OS, RALGAPA2, RB1CC1, EXO1, BBLN, EBI3, ATG2A, SRRD, DSCAM, C5orf22, B4GALNT1, KIAA2013, DNAJC6, EMC8, MAP3K12,
KIF15, ITGA3, SOCS7, AQP3, GXYLT1, CENPI, SLC30A6, KCNQ4, WIPF3, SOCS6, AAK1, PABPC4, IRF3, SGF29, FAM89B, MAPK13, KHDRBS1, LTC4S, C2orf69, CCNB1IP1, AMDHD1, ZNF697, PPAN, CTF1, GTPBP4,
LIG1, HSD17B6, WDR27, EIF2A, ABCF2, AP1S2, CHKA, IDS, AURKAIP1, DHRS13, RPS6KL1, H1-10, HSPA1A, LYRM9, NSDHL, RPL9, DHX33, RBM6, KNTC1, AKAP9, EDEM1, NCBP2AS2, PRAM1, HUS1, TOPBP1,
MKRN2, BRAT1, TMEM106A, ANKHD1, SLC25A32, KAT7, USF1, RARS1, NFIB, TRMT13, CEND1, UTP15, SLX4IP, SYT7, CMPK1, RAD51AP1, CASP3, GNG5, KIFC1, MYCBP, ELAC1, HMX2, TEX10, MPZ, CELF3,
AHDC1, MAPK14, RPS19, SMYD2, UBOX5, CHM, TMEM38B, MFSD11, NVL, GDF6, RRAGB, IRF2, MCM4, PCYT2, MFF, IWS1, RCC1L, PTGR3, HLA-DMA, MT-CO1, IK, TTC27, CFD, APLNR, CLIP2,
MMS22L, TMTC3, C2CD2L, ATN1, UMAD1, BCCIP, GNAI2, LGALS4, KCNH4, KIF18A, EIF3M, CDC42EP2, ANP32B, SNX33, ZNF569, MBNL2, TAS1R3, PITPNB, SLIRP-OT1, GIT1, NRP2, PARL, HNRNPUL2, PIN1, FANCA,
RSPO2, TEX30, GNMT, RSU1, MRTFA, RIDA, R3HDM4, BTBD7, FBXO17, MEF2C, NMI, XRCC2, MIPEP, AGPS, B3GNT2, TMEM259, ST3GAL4, KISS1R, UBE2S, IL4R, ZNF142, VPS72, CYB561, KLHL42, ADAMTS19,
MARCHF3, USP36, SNAP23, PSD3, FAM91A1, GMCL1, GPR137C, DHDDS, CHTOP, DHRS11, ELOA, ITGB5, SETDB1, RABL3, CIB2, POLR2F, TRIM37, GAB2, PLCB3, MIOX, NAA60, USP12, PIK3R4, SRCIN1, VHL,
ULBP1, RALY, NBPF26, TMBIM6, DNAJC7, MCAT, CLIC2, TBC1D32, RMDN3, TRNP1, ESYT3, PTPN18, DENND3, INAVA, RAB11B, AGBL3, PRDX2, CWF19L1, PPP1R8, ADGRL3, TMEM117, ACAD9, VASP, ATOSB, RNF146,
USP28, PTRHD1, SLC35B1, EMC7, SLC12A8, UBE2W, ZNF282, TBC1D22B, BIN1, PHF6, PAK1IP1, MPDU1, NHLRC2, MAN2B1, UBP1, EIF4E2, CCDC91, SPATS1, NFKBIL1, TCF3, GUCD1, TBC1D22A, ZNF514, MARCHF4, PANK1,
ZNF83, UBE2I, ZNF321P, HELLS, MAEL, ANXA2, STARD6, SEC22C, BCL6, OSBPL3, ITGB3BP, PCMTD1, POLM, ZNF680, B2M, FOXM1, RFX3, GALE, VPS13B, CDC42BPA, ZNF655, LMLN, MFSD12, ETV2, MFAP3L,
ZNF600, VAMP4, AFG3L2, SNAPC5, GK5, GPANK1, PLEKHA3, FRMD8, RTN4, WSB2, PLA2G7, SLC39A7, B4GALT3, MED21, MKI67, TTC5, MYOF, DOHH, ZNF618, TGFA, TVP23B, SSC4D, ANKRD13B, PRF1, PTCH1,
CCDC32, ALG6, ABHD17A, VPS37A, NAP1L1, EFCAB9, RPS6KC1, HACD4, RSAD1, TAF9B, RBSN, S100A11, BAZ1B, FUBP3, FANCM, IFT56, SLTM, NOL10, LCLAT1, ARRB2, GLMN, ACOT8, IGLV6-57, MAP3K7, DDX19A,
ZKSCAN1, RPS5, FNBP4, CEP20, HBG2, GUF1, NACC2, CEACAM19, MYC, KLRG1, PARP10, WDR43, TERF2, FMR1, DSG2, RNF2, PSEN1, DNPH1, UBE2L6, AARS1, FBXO8, SMPDL3B, PHETA1, SCYL2, TMEM120A,
HEBP2, MAN2A1, NANP, FZD1, SNX30, SCAF4, AAGAB, ZFAND6, SCAF1, WTAP, SLF1, SART3, ETNK1, GINS3, SHKBP1, BRMS1, TWF2, TIMP2, SCYL1, CHCHD2, CRYZL1, SNRNP40, BRIX1, PDGFB, TNKS2,
NANOS3, C1orf74, TM9SF4, ZBED11, YKT6, SEZ6L2, PASK, CALB1, PTP4A1, HSDL2, SCRN2, RPL3, ATM, UTP4, SNRPG, NDUFC2, NOP9, DEPDC1, STRN4, YAF2, POLR2C, RBM34, NUP62, ZBTB35, SDAD1,
PSMD14, HADHA, TRIT1, SLC35E3, ACVRL1, KAZALD1, DCUN1D1, IQCN, PLD3, AACS, C22orf39, SEPHS2, CMC4, PIGT, NMNAT1, ORAI2, UBA3, PROC, ZNF442, HAX1, NFYC, GULP1, DIP2A, TSLIG1, FER,
MX2, CTSK, CEP131, PTPRN, CD33, REXO1, RHEBL1, LNPK, EPC1, ZBTB48, IL1R1, SCAMP1, TBCE, HNRNPUL1, TYW5, MTG2, YIPF2, DOLK, SOHLH2, TRMT10C, L3MBTL3, MTFR1L, ZNF524, ABTB2, USP1,
ZSCAN16, ZSWIM9, DIXDC1, XRCC4, CIRSR, CREG1, CNPY3, GAL3ST4, TAB1, CCDC62, GABPB1, CYTH1, ZBTB26, DLST, TLE4, MRPS22, ZNF543, USP15, HYDIN, ZNF691, WARS1, JADE1, NPTXR, ZNF804A, FERRY3,
GCC1, HERPUD1, IFITM2, SEC24D, CGB2, KREMEN2, TVP23A, KCNC4, ODC1, MRPL32, SLC50A1, BRCC3, ZNF169, PNP, ACOT4, ARAP2, ARLN, VWA7, PPIL3, RPS14, B3GALNT2, IER3, ICE2, PPP2R3C, NIFK,
RAG2, PTPN9, ACADSB, IFTAP, RAC2, SLC20A2, GATA1, RAB31, CCDC28B, AKAP7, AFG2A, RHOF, NARS2, TMX2, SYCE2, ATPAF2, RNF207, CEP83, NFE2L2, GABARAP, CELF1, RDX, CHCHD1, PITPNM2, NAP1L4,
PPDPF, BUB3, PLK5, CDKN3, ZW10, FNDC10, KPNA5, MACF1, ABHD3, MRPL39, TJP3, CYB5B, FBL, RLF, MRPS25, CHEK1, GFUS, OSER1, SH3PXD2A, MESD, CLASRP, TXLNG, RAB26, CUL4B, LYPD5,
KIF2A, MTFP1, DNAJB12, CCNH, F2RL3, MFAP1, LRRK2, PGCKA1, SESN2, KLK12, PIGZ, PRICKLE3, SERGEF, KLHL23, TLN2, TNRC6B, EDN1, KCNS1, EIF3G, MIS18A, C9orf78, CHURC1-FNTB, FGL2, NPHP3, TRIM67,
RAB9A, RBMS2, AIG1, PPP2R5E, PCDHGC3, NDUFB1, ZC3H6, PSMA4, PMPCB, HMGXB3, TYW3, SGO2, ANKRD13C, ENSA, SYNE1, PIEZO1, C21orf58, ITPA, CDIP1, KCTD14, TIGD1, MKNK1, KCNH5, MBD6, EEF1AKMT1,
CEP70, ASCC3, EEF1G, ASPM, HEATR5B, SOX6, FOXJ3, DYNC1H1, CCNE2, RSF1, FGF7, DHX15, PTGER2, SAFB2, EDC4, ASB8, CCDC124, ZNF852, ADAM22, FIZ1, TRAF6, NUDT4, ZNF768, SNRPB, ASB13,
PPP1R9B, CCNC, ROCK1, FOXP1, TOP6BL, DPH3, IAH1, NPHS1, RAB33B, MRPS24, EOLA2, CCDC57, CHST14, GINM1, MINDY3, MPHOSPH9, OSBP, ORC3, CAPN7, TTC17, ITM2C, RPH3AL, THEM4, MCM9, HDGF,
POMT2, MLX, PSMC5, COQ2, CCDC187, CAPG, KCTD5, CHDH, KANSL2, TXN2, CTSB, RAD9B, APOBEC3F, LTO1, PIR, ZSCAN29, TTC34, CA7, FNTB, CD70, DPEP1, CSRNP1, FAM168A, CREB3L4, COPS7B,
CD4, EIF2AK4, WDR38, SPNS3, UTS2B, RPRD2, TESK1, RPF1, LRRC42, BTBD9, CPT1A, SMG9, TENT4B, FGF18, GNAQ, CYB5R1, ZNF747, CTU2, ADGRE2, STX1A, KIAA0232, PRKAR1A, MSLNL, IGF2R, CYB5D1,
PARP6, UIMC1, ZNF792, ZBTB43, H2BC11, JUND, NEMF, TCHP, THSD8, IL1R2, RPS15, NRSN2, LRRC45, TIGD7, OPN4, NMT2, NDUFAF3, MRPL48, CCNI2, VPS35, CCDC107, ADD2, THAP2, TOMM20, PTP4A2,
LAPTM4A, ARAP1, ZFYVE16, E2F4, PAFAH1B3, ATP5ME, PHF14, SRSF8, MCM5, SNX18, SELENBP1, IDI1, KCNJ6, HROB, IPO4, CEP170, SMIM1, ATP13A4, SLC29A2, JRKL, STX16, TMEM216, C8orf82, TTC32, RBM8A,
IQCC, KBTBD8, ARHGAP44, UBAP1L, LINC02914, EXOSC8, KDM5C, RPL28, DRC10, KDM5A, APLF, HDAC4, EP400P1, TMEM62, ZP3, CDT1, PRADC1, PYCR3, DOCK8, MAD1L1, CCAR2, OXNAD1, ZNF449, ZNF616, MTCP1,
RLIM, ZZZ3, LUC7L3, RBM23, CNOT1, GSTO1, SLC22A23, CLPSL1, ALKBH3, TTLL12, ATP6V1A, INTS6L, SLC35A5, GRINA, ZNF248, RBMX, UMPS, SLC66A1, HMGA1, DAZAP1, ITM2A, FOXK2, RARS2, FGD3, TCP11L2,
VPS26A, AMN1, TMEM59, CSKMT, MTCH2, MYOM1, PPP2CB, VPS51, NOP58, WHRN, TMEM183A, SSTR3, NFATC2, DCAF13, VAMP7, PYGM, C5orf15, VAMP1, CNOT4, ZNF217, GEMIN7, BLOC1S3, PTPN14, STRIP1, SLC2A3,
PREX1, PKMYT1, GADD45B, CLDN15, DDX46, CFAP54, GMNN, MED12, ZNF2, EP400, PPP1CC, TOB2, NXF1, LBH, MAFF, CDK8, SWT1, SHC1, ANKS1B, USP48, AHCYL1, ELP3, ZMPSTE24, COX5A, PNN,
PIGS, SMCR8, STK25, RPL22, SNX4, MAP3K5, RNF212B, CLU, ZBTB45, C12orf43, ZNF276, PCNA, SIDT2, ENKD1, FYN, LRP2BP, LPAR5, KDM6A, SOCS2, ZNF277, MICB, BRCA2, THTPA, PRR14, CREB3,
MRPS30, PTPRJ, ZNF765, UBIAD1, TSPYL4, CDK19, TEN1, TRAF4, TRAPPC11, CCDC148, UBE2J2, GINS2, PTAR1, RCOR1, HES7, ANKRD46, RPL37A, ETAA1, GOLT1B, POTEH, SLC51A, DTNB, MZT2B, POM121, PPP4C,
AKR1B1, HILPDA, COX6C, KPNA2, FARSA, TARS2, RIOK3, CTPS1, SIRT7, CLDND1, MROH1, ZNF670-ZNF695, DNAJB2, KCTD3, OSTM1, CLCN3, TALDO1, ATAD3B, CRY1, ATG3, MAK16, RNF144B, SELENOF, RTP3, DDR1,
MED15, DYRK3, ACOXL, IFT80, APOLD1, UBQLN2, ACOT13, MAP1LC3B, EFHC1, CXCL8, SUMO2, LPXN, SPRING, NDUFB9, HPS6, YBX1, PIP4K2B, NCR3LG1, TSHZ1, FBXL5, SPIN4, NIPA2, MGAT1, MPI, NIP7,
SUV39H1, SPHK2, LETM1, CRLS1, THNSL1, DTNA, GAMT, TBC1D25, GDPD4, RPS3A, NUP43, C19orf48P, PKLR, OPA3, TFDP1, DCPH1, KCTD2, BRD3OS, S100A6, ANXA11, ASDURF, DHX32, ITGA5, DDX39A, FKBP8,
SVIL, CHPT1, ACTB, PLCXD2, SLC49A4, FBXL14, TRIP11, MTMR3, EFNA1, TRAF5, ABCA4, SNRPD1, PIGV, ADGRA2, RBM45, TET3, RICTOR, GALK2, C4orf33, SHLD3, NCALD, SPSB3, ATP5PB, CENPE, SLC44A1,
VMA22, RNF26, GET1, ATP6V0A2, PTPN21, TMEM43, RIC8B, ORC1, PCIF1, H2BC17, LRRIQ3, NSMCE2, TBX2, UBE3A, DPY19L3, NPL, CCNA1, SPAG4, SPPL2B, PTBP3, SPIRE1, MEIS1, SCAF8, GMPR, SKI,
SARAF, NEO1, RAB23, MTF1, DDR2, PHF8, AMBRA1, QNG1, ZNF74, ZNF630, ALPL, SLC22A7, TNFRSF17, AQR, NR4A2, IL17D, MOB4, ALDOA, RBM42, LBHD2, BOD1L1, SANBR, FYTTD1, BCAM, SEMA5B,
TNFAIP3, DUSP19, KIF13A, SLC35E1, RPL35A, BACH1, PRSS27, BUD31, PEX10, LTBP4, CTXN1, TPGS2, SLC16A1, USP21, PABIR1, SEMA4B, RPP40, ENY2, POLR3G, HLA-B, GPR141, FZD4, EXD3, SHMT1, THEM6,
TMEM176B, LYVE1, ITSN1, EBF1, RAG1, BAZ1A, B3GNT5, RRAS, SCAMP5, HIC1, TWF1, GALNT10, NFKB1, LDHA, AKAP17A, UFSP2, NAV2, ISYNA1, ADAMTS7, APEX1, IRAK4, ADAP2, CFAP418, FAM114A1, TSEN15,
LRRC61, RHBDL1, IARS2, RAB39A, PDE8A, GFPT1, GCLM, CISD3, CCT4, HSD17B12, PPOX, PSMG3, SMC5, MORF4L1, FOXP2, TCF7L2, BCAS2, LRRC4B, DIAPH3, FDXACB1, HUS1B, RPL7L1, HSPA2, ARL13B, DUSP3,
PRTN3, ELF2, ZNF286B, DNAH10, KLHL27, PLEKHF1, FAM86C1P, LSM3, C1QL4, MIGA1, PDZD8, SLC25A51, INKA2, HRAS, RTTN, UNC50, CLDN6, ESRRA, TSPAN14, ZNF844, NPAT, PI16, ELL3, FNDC3A, FEM1B,
KDM5B, TCF7, ANAPC16, CEACAM16, INPP5K, F2R, CSNK1D, PRPF40B, ZCCHC9, SPOCD1, SKA3, UCKL1, PAQR3, CENPW, UBE2D4, ZNF511-PRAP1, ZNF430, CARD19, CAMK1D, NUDT5, CASP9, ACAA1, DHTKD1, STXBP5, NFKBIA,
HNRNPC, MRPS11, HDHD3, ARID3B, RBM19, DCTN5, SH3BGRL2, RNF19A, NDUFS6, NCF1, ICA1L, MRFAP1, SLC39A5, FAF2, THUMPD3, P4HTM, EFHB, KCMF1, CATSPERG, UGP2, ZSWIM8, USP24, CDC20, SLC4A4, NR1H3,
INCENP, WAC, LINC03040, TFB1M, NUDT19, TRPM7, B3GNT8, KLRK1, TAS2R14, BTG3, WDR24, APOM, ASAH1, DYNC1I2, TXLNA, ZNF414, FABP5, LZIC, PHF21A, IL19, PRKRA, MADD, NAA35, ZNF668, FAM90A1,
TRABD2A, ARK2N, TMEM50B, LPCAT1, AAR2, SAMD4B, BSX, GUK1, CBX5, PRR18, ADA, MYLIP, NBN, IMPDH2, CPOX, PGM2, UQCRFS1, ARHGAP42, SPTLC1, CANX, NDUFS8, MEX3D, IL18RAP, ATG13, CNEP1R1,
SWAP70, VAC14, BRSK1, RAF1, TLNRD1, ST6GALNAC4, CSAD, TUBGCP6, MRPL12, CDKL1, ANO3, SLC7A5, NPPB, NDUFS5, ZNF620, TGM2, C16orf54, MFGE8, DNLZ, KIF20A, PIGC, GNA15, KIAA1191, ARFIP2, ERFE,
ELP2, ACTN4, TP53BP2, OCRL, TACC3, EIF3H, CTBP1, VSIG10L, RTN4IP1, UFSP1, RPL36AL, GPR137, COPS8, ERCC5, GORAB, IL5, S100PBP, ATP6V1C1, ERAL1, MNT, ATP5PD, PHLDB1, EPS8L2, STARD7, C2orf72,
CIAO2A, GSTP1, PWWP2A, ZNF562, EFCAB5, AMHR2, ZFC3H1, PCGF1, ZNF593, COX19, FAM228B, ECI2, RECQL4, PGP, RASSF5, BYSL, RCCD1, PNPO, ZMYM6, CDC23, FRA10AC1, SAAL1, BAIAP3, HSPA13, AHSA1,
FBXO9, FBXO46, SECISBP2L, CTIF, TTK, RHOBTB2, LCORL, TRMT1L, ZBTB44, LTB4R, GLIPR1L1, DYRK4, SHISA5, GART, EVA1B, CDR2, SELL, ZNF182, RAB18, CDKL3, TMEM201, SEPTIN2, CNIH4, SCT, SMC6,
AJUBA, GRN, TMC6, CFLAR, IFT74, HS3ST3A1, BAMBI, SP5, CRACR2B, NANOS1, MRPS15, CYTIP, TNPO3, NUDT4B, ADGRL1, ERC1, MORC3, MIER2, H2AC1, CR1L, AARSD1, MYO6, CCRL2, RARG, RNF168,
DERL2, AURKB, BMAL2, GTSE1, DAXX, ACKR3, POLD3, CARD10, PIM1, ZNF337, GPC2, HLA-DOA, FAHD2A, SLC39A3, G6PD, HDGFL2, DOCK7, NAT9, NUCKS1, JCHAIN, RIMS3, MCM2, MAP2K4, KLHL2, DIPK2A,
CRADD, TYW1B, BBS12, RBP2, ZNF326, FGF2, DEPDC7, C1GALT1C1L, HOXD3, SHQ1, IFT38, CHAMP1, SLC25A19, HAGHL, ZNF138, DHCR7, CRAT, SSH3, LRGUK, NECAP2, ATP5F1E, SRRM1, PPCS, CYC1, CDYL2,
WRNIP1, ERCC1, ZBTB7A, NOC4L, USP38, CACNA2D4, WNT1, GPATCH4, SPRED3, EIF3D, MST1R, GOSR1, HEYL, LSR, TMEM273, KLK15, MAOA, ATP8B3, CDC25C, RNF32, CSTB, CEP126, TMPPE, VAPA, ATP2A3,
MOB3A, USP32, CELF2, CRCP, STARD9, MMP11, THBS3, ZFY, BOLA1, KCND1, ARIH1, IL9R, MEGF8, CDCA7, BLTP3B, REDIC1, ERAP2, PCNP, PSMB9, MGME1, TNRC6C, ARHGEF39, PDCD7, RABGEF1, OPLAH,
ANP32A, RPGRIP1, ZC3H14, TRPV6, ASAP3, ARL5A, TMEM145, RNF7, DHFR2, NQO1, PLEKHH3, SERPINH1, NGRN, MMP25, BABAM1, ZNF791, MAPK1IP1L, ADIRF, LARP1, MAML2, PLXDC1, GATA5, SORBS3, RELCH, ADCY9,
TMEM187, NELFE, PLAAT2, CCDC102B, DYNLRB2, C19orf84, CAMKK2, PDIA4, RNF38, CFAP184, TYSND1, ST3GAL1, CENPBD1P, KPNA1, PWP1, CCNB2, ACP5, PNCK, PRKAR2B, DNMT3A, SPATA24, RPS6KA1, GLRA1, TXNDC11, PLAAT5,
SNX16, PIGK, GRHL3, BOLA3, PPFIBP2, PAF1, INPP5F, CRLF1, CPQ, MYL12B, GOLGA8B, HES6, BROX, UVSSA, TMEM97, MTMR10, SPESP1, MOCOS, GABPB2, SNX25, SF3A2, NCOA1, FUT4, EVI2B, MED4,
SMIM10L2B, PELP1, FASTKD2, DYSF, PHTF1, CIBAR1, ZNF507, MSH3, BTK, SRPRB, SPECC1L, CCNE1, RAP2C, WIPI2, TBC1D19, CMC1, GPR176, SAT2, PTPN1, MRPL1, NUDT3, COPB2, ARL16, TSEN54, GNB1,
ZUP1, ZNF667, DCBLD1, OSGEP, OXLD1, PTPN12, VXN, SURF6, FOSB, FOXO4, GPR3, UNC119, RRS1, PNPT1, POLR1G, FOLR3, SAXO1, SLC30A7, PLAU, JSRP1, TIMM10, WDFY1, TCP11L1, RBM27, MSRB1,
SLC36A4, PNPLA8, MBP, SNX12, PTH2, PIGP, GOLPH3L, UBA6, MPC1, NCK2, SNRPD2, GPR107, MAK, DDIT3, MRC2, ZNF432, RING1, FAM171A2, GSR, RAB6B, TCEAL8, HIF1AN, ACOT9, LIN54, PCGF5,
HSP90AA1, NPHP4, C8G, UBE2R2, MADCAM1, CIPC, FOXRED1, LYPD4, ARHGDIA, FAM220A, TCF4, RMND1, ERI1, SPMIP4, LAIR1, SMAGP, ABCD3, IFNGR2, CD2AP, ZNF57, BCL2L1, BCAS3, TIMM44, ALOX5AP, SLC22A5,
EREG, GPRC5C, STING1, POLR3C, CTTN, BATF2, ROPN1L, UNC79, NUF2, OAF, RMND5B, DHX34, TMEM163, SF3B2, KLHDC4, TARDBP, RBM22, APOD, FBXO6, RASGRF2, TRAF7, MED31, MAP1LC3B2, RGL1, ANKRD31,
OSBPL11, RBM33, NUFIP2, GRK5, TTC28, TMIGD3, MRPL19, EIF4EBP1, CNGA4, PFDN2, DDX21, RNF10, PER2, SMU1, CXXC5, FANCE, PCSK4, TMC8, FZD7, GOLGA4, KPTN, DPYSL2, ACAT2, PTEN, MRPL14,
TBX15, ELF4, KRT19, RALGDS, SHISA4, HAUS6, SDHAF1, EMB, DMWD, SPON2, H4C1, MBD1, PHTF2, RRP1, ATP6V1E1, RFNG, C18orf32, IL4I1, RASGRP1, ATR, GPAT4, DNM3, TBX20, CISD1, PNPLA2,
S100A13, CACYBP, ZNF790, GOLGA7B, FAM107B, ANK2, SPRY4, LAMB1, LATS1, ARHGAP1, INTS3, TACO1, MTREX, PIK3CA, ZNF704, MZF1, HDAC8, INPP5D, MAST2, TDRD3, PTTG1IP, PYCARD, TCEA1, CSMD1, PTPA,
INTS11, XPC, GPATCH3, PNMA8A, ENC1, PCBD1, ZMYND15, ZNF596, NBEAL2, THOC2, SPATA31G1, KRT10-AS1, RRAGD, CDIPT, DPH1, GPR171, DR1, FBXW4, OTUD6B, LRP5, WASF1, CCNF, FABP6, ACYP1, COMMD7,
PIK3R3, TMEM109, SIX5, RXYLT1, ART5, DOK2, CPNE3, KIRREL2, RBM12, H2BC14, MRPL55, CIMIP2C, TNFSF12, SLFN12, FOXO6, PPP4R2, FERMT3, SPRY1, METTL14, GRB2, MRPL54, NR2C1, TBL1X, ATG5, CNOT10,
GLRX3, RNF5, TLE3, ZCCHC8, IFT140, ZNF570, FAM20C, SGK3, NR2F1, NNT, MLXIP, ZNF891, FAM162B, ARL6IP6, CEBPA, ANAPC2, GSDMA, DEDD2, CPSF1, NUDT7, GOLPH3, EIF5A2, MAPKBP1, ETFA, KIAA1143,
MAD2L1, ACOX1, ANKRD13C-DT, MSANTD1, DNASE1, DCUN1D4, ACKR2, PALM2AKAP2, RSPH4A, SUMF2, SDC1, TCEANC2, ELOVL1, TULP2, PPP1R14B, TP53I13, TMEM129, PPA1, ATF7, AP1G1, ZNF7, RBL2, WDR83, OPA1, SERF2,
ARID4B, FAM193B, HGSNAT, ZNF77, HSP90AB1, HSPB6, PLEKHB2, PRR7, NFKBIE, FOSL2, RPS3, CMSS1, DAND5, TRANK1, CDKN2C, RTL10, HARBI1, ATF5, CDK11A, CSNK2A2, LAMB2, SLU7, TGFB1, AKIRIN1, FAU,
OPTN, ACBD5, CAMK2N2, RBBP8, MRPL11, ARG2, NSD1, SLC35A4, TFAP2A, PRKAR1B, KLHL26, LMBRD2, AIRIM, NAA20, GALNT3, PNRC1, ATP8B2, ZNF362, LHX6, INPP5B, BNC1, CRTC2, CFAP36, PCID2, TRAPPC6B,
ZNF280C, SLC27A2, CLDN23, PABIR2, CHMP4B, FTSJ3, PALB2, TK1, ATF7IP2, ZMYND11, DNAJB11, ZNF786, FHIP1B, ZNF639, RANBP3, PREB, HIGD1A, RBM5, KMO, TAF1D, RNF183, CREBL2, MASTL, SART1, APMAP,
LUC7L, TENT2, PEX16, SKA1, HOXC9, RPUSD1, LIN37, PPARGC1B, DOK4, DEPTOR, YTHDC1, CEP63, PRPF38B, ZFPL1, SLFN11, USP30, USH1G, IFT88, IGF1, TRPT1, OXR1, TIFA, NLGN2, CDC14B, KCNQ3,
ACTR3, AGPAT1, COQ10A, TCEANC, HDHD5, SNX27, ECI1, SGK1, TEX38, NTMT1, MAN1A2, CD86, ARL4A, ROBO1, PFDN4, DIMT1, MANEA, C11orf68, DCAF4, GPX1, SORD, PXMP2, OGFOD1, MIER1, NLRC4,
FBXO11, MPV17L2, TMEM121, SLC60A1, SNX14, RAB7B, SOWAHD, FBF1, PSMD7, TRPA1, CLIP1, SELENOH, KHK, MYOM3, VGF, NBL1, ACAT1, H1-4, EAF1, SMURF1, KSR2, ZNF517, HAUS7, AANAT, DOCK10,
ZNF221, PRKACA, TPD52L2, GSN, EIF3A, MT1X, TOM1, COQ3, TMEM161A, BBS9, CBX6, WDHD1, ARF5, VNN2, SLC9B2, NRG2, FNBP1L, ZNF146, TWNK, TAF13, RPTOR, LAMA2, ZNF227, SLC25A46, ERBB2,
REEP4, TDP1, EHD4, PAG1, C6orf62, STXBP1, GJA3, NDUFV1, ZNF70, SPTSSB, ACER3, GFOD1, NECTIN1, TMEM243, GLCCI1, FBXL19, TRIM52, SPEN, ATP5PF, ERVK3-1, TBC1D12, ASAH2B, HBZ, EMILIN2, PPM1N,
TATDN2, KDM1B, CCDC150, MOSMO, ACBD3, SPAST, SFTA2, ERF, PRRT1, PPIL4, FAXDC2, SEPSECS, SLC12A2, ZNF275, LILRA4, RAB37, KIAA0513, RAB24, FGF8, PELI2, TNNI3, VENTX, HNRNPA0, LAMA5, ZSCAN23,
NUDT1, EVL, PRRT3, CPSF4, ARHGAP15, RPA1, INPP5E, RPL17-C18orf32, MNDA, SLC25A29, RFX4, MECR, NPIPB4, UBQLN1, FGF5, ARAF, CDC42BPB, GPX4, TRIM41, EXPH5, TPR, WT1, KCNH6, DUSP10, PTK2,
C2CD2, KSR1, TMEM278, KCNK6, TRGV9, MELK, SDF4, QTMAN, NIPA1, RIMKLA, DGKZ, PPM1H, SKP2, LRATD2, PIGO, C1orf159, PPP4R1, WDR70, KCTD7, ZNF491, CIMAP1B, WDR83OS, SFTPA1, RAB4B, IFNA2,
MED16, DHCR24, HSD11B1L, ATPAF1, FAM114A2, ZNF90, EHBP1, RAD51, TBL1XR1, PLA2G15, ALKBH2, PLK4, RTEL1, ARL8B, MBOAT2, MILR1, GINS1, DCAKD, ZNF239, TOMM70, KLHL22, IL17C, CEP85L, TRIM33, HHATL
